Organism: Mus musculus
Source: Mouse Genome Informatics, Mammalian Phenotype annotations of single-gene genotypes

Genes whose perturbation gives this phenotype (3):
- Col4a4 (collagen, type IV, alpha 4): Col4a4<m1Btlr>/Col4a4<m1Btlr> PMID:21196518
- Myo1e (myosin IE): Myo1e<tm1.1Flv>/Myo1e<tm1.1Flv> PMID:19005011
- Scarb2 (scavenger receptor class B, member 2): Scarb2<tm1Psa>/Scarb2<tm1Psa> PMID:12620969

Phenotype: leukocyturia
presence of white blood cells in the urine
Identifier: MP:0011418
Synonyms: leucocyturia; leukocytouria
Parent terms: is a abnormal urine homeostasis
